microRNA set: GO0005102 receptor binding
Species: Mus musculus
Database: miEAA, miRWalk GO mature

microRNAs (47):
mmu-let-7b-5p, mmu-let-7d-5p, mmu-miR-103-3p, mmu-miR-107-3p, mmu-miR-124-3p, mmu-miR-125b-5p, mmu-miR-126a-3p, mmu-miR-135a-5p, mmu-miR-136-5p, mmu-miR-142a-3p, mmu-miR-146a-5p, mmu-miR-149-5p, mmu-miR-15a-5p, mmu-miR-16-5p, mmu-miR-17-5p, mmu-miR-181a-5p, mmu-miR-190a-5p, mmu-miR-19b-3p, mmu-miR-1a-3p, mmu-miR-206-3p, mmu-miR-20a-5p, mmu-miR-223-3p, mmu-miR-24-3p, mmu-miR-26a-5p, mmu-miR-27a-3p,
mmu-miR-297a-5p, mmu-mir-29a, mmu-miR-301b-3p, mmu-miR-30a-5p, mmu-miR-30d-5p, mmu-miR-30e-5p, mmu-miR-324-3p, mmu-miR-33-5p, mmu-miR-340-5p, mmu-miR-346-5p, mmu-miR-34b-5p, mmu-miR-362-5p, mmu-miR-375-3p, mmu-miR-381-3p, mmu-miR-425-5p, mmu-miR-467b-5p, mmu-miR-495-3p, mmu-miR-503-5p, mmu-miR-541-5p, mmu-miR-758-3p, mmu-miR-7b-5p, mmu-miR-9-5p
